Organism: Homo sapiens
Source: MSigDB 2026.2.Hs, Human Phenotype Ontology

Members (6):
FGF9 MED16 HOXA13 CHST11 FGFR2 FGFR1

Gene list: HP_HALLUX_VARUS
Hallux varus. Medial deviation of the great toe owing to a deformity of the great toe joint causing the hallux to deviate medially. [https://orcid.org/0000-0002-0736-9199]
Exact source: HP:0008080
